Organism: Drosophila melanogaster
Source: FlyEnrichr library GO Biological Process GeneRIF Predicted zscore
Set type: genes predicted for the term from their co-expression with genes already linked to it

Genes (58):
- AGO1 (Argonaute-1)
- alpha-Spec (alpha Spectrin)
- aop (anterior open)
- Apc (APC-like)
- babo (baboon)
- bun (bunched)
- C3G (C3G guanyl-nucleotide exchange factor)
- chinmo (Chronologically inappropriate morphogenesis)
- ct (cut)
- Dark (Death-associated APAF1-related killer)
- Deaf1 (Deformed epidermal autoregulatory factor-1)
- Dg (Dystroglycan)
- DIP2 (DISCO Interacting Protein 2)
- Dscam1 (Down syndrome cell adhesion molecule 1)
- EcR (Ecdysone receptor)
- Fak (Focal adhesion kinase)
- fru (fruitless)
- fs(1)h (female sterile (1) homeotic)
- Ge-1 (Ge-1)
- Gprk2 (G protein-coupled receptor kinase 2)
- HDAC4 (Histone deacetylase 4)
- Hem (HEM-protein)
- Hipk (Homeodomain interacting protein kinase)
- InR (Insulin-like receptor)
- Kdm2 (Lysine demethylase 2)
- kibra (kibra)
- kto (kohtalo)
- kug (kugelei)
- kuz (kuzbanian)
- l(2)gd1 (lethal (2) giant discs 1)
- Map205 (Microtubule-associated protein 205)
- Mkk4 (MAP kinase kinase 4)
- Mkp3 (Mitogen-activated protein kinase phosphatase 3)
- Pak3 (Pak3)
- Pat1 (Protein interacting with APP tail-1)
- Patronin (patronin)
- pigs (pickled eggs)
- pnt (pointed)
- Prosap (prosap)
- pum (pumilio)
- robo1 (roundabout 1)
- S6kII (Ribosomal protein S6 kinase II)
- sd (scalloped)
- shn (schnurri)
- Snoo (Sno oncogene)
- Sos (Son of sevenless)
- spen (split ends)
- spg (sponge)
- Src42A (Src oncogene at 42A)
- tara (taranis)
- trr (trithorax-related)
- unc-5 (unc-5)
- Unr (Upstream of N-ras)
- ush (u-shaped)
- Vang (Van Gogh)
- wdb (widerborst)
- Wnt5 (Wnt oncogene analog 5)
- zfh1 (Zn finger homeodomain 1)

Gene set: postsynaptic membrane organization (GO:0001941)
